Organism: Saccharomyces cerevisiae S288C
Source: Saccharomyces Genome Database phenotype annotations (part 1 of 2)

Genes whose perturbation gives this phenotype (196):
- APN1: null, homozygous diploid, systematic mutation set, lithium chloride (0.4M) PMID:20206679
- APQ13: null, systematic mutation set, lithium chloride (50mM), null mutants with residual growth between 50-90% at 50 mM LiCl were classified as having medium sens PMID:38142127
- ARC1: null, homozygous diploid, systematic mutation set, lithium chloride (0.2M) PMID:20206679
- ARO1: null, systematic mutation set, lithium chloride (100-150mM), null mutants exhibiting growth above 90% at both 100 and 150 mM LiCl were classified as having low-s PMID:38142127
- ARP5: null, systematic mutation set, lithium chloride (50mM), null mutants with residual growth between 50-90% at 50 mM LiCl were classified as having medium sens PMID:38142127
- ARP8 (Arp8p): null, systematic mutation set, lithium chloride (100-150mM), null mutants exhibiting growth above 90% at both 100 and 150 mM LiCl were classified as having low-s PMID:38142127
- ATP15: null, systematic mutation set, lithium chloride (50mM), null mutants inhibited by >50% at 50 mM LiCl were classified as being highly sensitive; screen consi PMID:38142127
- BDF1 (chromatin-binding protein BDF1): null, homozygous diploid, systematic mutation set, lithium chloride (0.1M) PMID:20206679
- BEM1: null, systematic mutation set, lithium chloride (50mM), null mutants with residual growth between 50-90% at 50 mM LiCl were classified as having medium sens PMID:38142127
- BRO1: null, homozygous diploid, systematic mutation set, lithium chloride (0.4M) PMID:20206679; null, systematic mutation set, lithium chloride (50mM), null mutants with residual growth between 50-90% at 50 mM LiCl were classified as having medium sens PMID:38142127
- BUR2 (Bur2p): null, systematic mutation set, lithium chloride (50mM), null mutants inhibited by >50% at 50 mM LiCl were classified as being highly sensitive; screen consi PMID:38142127
- CCR4: null, homozygous diploid, systematic mutation set, lithium chloride (0.2M) PMID:20206679; null, systematic mutation set, lithium chloride (100-150mM), null mutants exhibiting growth above 90% at both 100 and 150 mM LiCl were classified as having low-s PMID:38142127
- CDC40: null, systematic mutation set, lithium chloride (50mM), null mutants with residual growth between 50-90% at 50 mM LiCl were classified as having medium sens PMID:38142127
- CDC50: null, systematic mutation set, lithium chloride (50mM), null mutants with residual growth between 50-90% at 50 mM LiCl were classified as having medium sens PMID:38142127
- CDH1: null, systematic mutation set, lithium chloride (100-150mM), null mutants exhibiting growth above 90% at both 100 and 150 mM LiCl were classified as having low-s PMID:38142127
- CHS5: null, homozygous diploid, systematic mutation set, lithium chloride (0.4M) PMID:20206679; null, systematic mutation set, lithium chloride (50mM), null mutants with residual growth between 50-90% at 50 mM LiCl were classified as having medium sens PMID:38142127
- CKB1: null, systematic mutation set, lithium chloride (100-150mM), null mutants exhibiting growth above 90% at both 100 and 150 mM LiCl were classified as having low-s PMID:38142127
- CLA4: null, systematic mutation set, lithium chloride (50mM), null mutants with residual growth between 50-90% at 50 mM LiCl were classified as having medium sens PMID:38142127
- CMP2: null, systematic mutation set, lithium chloride (100-150mM), null mutants exhibiting growth above 90% at both 100 and 150 mM LiCl were classified as having low-s PMID:38142127
- CNB1 (calcineurin regulatory subunit B): null, homozygous diploid, systematic mutation set, lithium chloride (0.1M) PMID:20206679; null, systematic mutation set, lithium chloride (100-150mM), null mutants exhibiting growth above 90% at both 100 and 150 mM LiCl were classified as having low-s PMID:38142127
- CRZ1: null, homozygous diploid, systematic mutation set, lithium chloride (0.4M) PMID:20206679
- CSG2: null, homozygous diploid, systematic mutation set, lithium chloride (0.2M) PMID:20206679; null, systematic mutation set, lithium chloride (100-150mM), null mutants exhibiting growth above 90% at both 100 and 150 mM LiCl were classified as having low-s PMID:38142127
- CTF4: null, systematic mutation set, lithium chloride (100-150mM), null mutants exhibiting growth above 90% at both 100 and 150 mM LiCl were classified as having low-s PMID:38142127
- CTK2: null, systematic mutation set, lithium chloride (50mM), null mutants with residual growth between 50-90% at 50 mM LiCl were classified as having medium sens PMID:38142127
- DDC1: null, systematic mutation set, lithium chloride (100-150mM), null mutants exhibiting growth above 90% at both 100 and 150 mM LiCl were classified as having low-s PMID:38142127
- DFG16: null, systematic mutation set, lithium chloride (50mM), null mutants with residual growth between 50-90% at 50 mM LiCl were classified as having medium sens PMID:38142127
- DIA2: null, systematic mutation set, lithium chloride (50mM), null mutants with residual growth between 50-90% at 50 mM LiCl were classified as having medium sens PMID:38142127
- DID2: null, homozygous diploid, systematic mutation set, lithium chloride (0.4M) PMID:20206679
- DID4: null, homozygous diploid, systematic mutation set, lithium chloride (0.4M) PMID:20206679
- DOA1 (Doa1p): null, homozygous diploid, systematic mutation set, lithium chloride (0.4M) PMID:20206679
- DOA4: null, systematic mutation set, lithium chloride (50mM), null mutants inhibited by >50% at 50 mM LiCl were classified as being highly sensitive; screen consi PMID:38142127
- DOM34: null, homozygous diploid, systematic mutation set, lithium chloride (0.4M) PMID:20206679
- EAF1: null, homozygous diploid, systematic mutation set, lithium chloride (0.1M) PMID:20206679
- EAF3: null, systematic mutation set, lithium chloride (100-150mM), null mutants exhibiting growth above 90% at both 100 and 150 mM LiCl were classified as having low-s PMID:38142127
- EAP1: null, homozygous diploid, systematic mutation set, lithium chloride (0.1M) PMID:20206679
- ELO3 (fatty acid elongase ELO3): null, homozygous diploid, systematic mutation set, lithium chloride (0.1M) PMID:20206679
- END3: null, systematic mutation set, lithium chloride (50mM), null mutants with residual growth between 50-90% at 50 mM LiCl were classified as having medium sens PMID:38142127
- ERG3: null, homozygous diploid, systematic mutation set, lithium chloride (0.1M) PMID:20206679; null, systematic mutation set, lithium chloride (50mM), null mutants with residual growth between 50-90% at 50 mM LiCl were classified as having medium sens PMID:38142127
- ERG4: null, homozygous diploid, systematic mutation set, lithium chloride (0.1M) PMID:20206679; null, systematic mutation set, lithium chloride (50mM), null mutants with residual growth between 50-90% at 50 mM LiCl were classified as having medium sens PMID:38142127
- ERG5: null, homozygous diploid, systematic mutation set, lithium chloride (0.2M) PMID:20206679
- ERG6: null, homozygous diploid, systematic mutation set, lithium chloride (0.1M) PMID:20206679; null, systematic mutation set, lithium chloride (50mM), null mutants inhibited by >50% at 50 mM LiCl were classified as being highly sensitive; screen consi PMID:38142127
- FPS1: null, homozygous diploid, systematic mutation set, lithium chloride (0.2M) PMID:20206679
- FYV5: null, homozygous diploid, systematic mutation set, lithium chloride (0.1M) PMID:20206679
- GET2: null, systematic mutation set, lithium chloride (50mM), null mutants inhibited by >50% at 50 mM LiCl were classified as being highly sensitive; screen consi PMID:38142127
- GIS4: null, homozygous diploid, systematic mutation set, lithium chloride (0.2M) PMID:20206679
- GPH1: null, systematic mutation set, lithium chloride (100-150mM), null mutants exhibiting growth above 90% at both 100 and 150 mM LiCl were classified as having low-s PMID:38142127
- GUP1: null, homozygous diploid, systematic mutation set, lithium chloride (0.2M) PMID:20206679
- HAL5: null, homozygous diploid, systematic mutation set, lithium chloride (0.4M) PMID:20206679; null, systematic mutation set, lithium chloride (50mM), null mutants with residual growth between 50-90% at 50 mM LiCl were classified as having medium sens PMID:38142127
- HCR1: null, homozygous diploid, systematic mutation set, lithium chloride (0.1M) PMID:20206679; null, systematic mutation set, lithium chloride (50mM), null mutants inhibited by >50% at 50 mM LiCl were classified as being highly sensitive; screen consi PMID:38142127
- HOG1: null, systematic mutation set, lithium chloride (50mM), null mutants with residual growth between 50-90% at 50 mM LiCl were classified as having medium sens PMID:38142127
- HOM6: null, homozygous diploid, systematic mutation set, lithium chloride (0.4M) PMID:20206679
- HPR1: null, systematic mutation set, lithium chloride (50mM), null mutants with residual growth between 50-90% at 50 mM LiCl were classified as having medium sens PMID:38142127
- IES1: null, systematic mutation set, lithium chloride (100-150mM), null mutants exhibiting growth above 90% at both 100 and 150 mM LiCl were classified as having low-s PMID:38142127
- IMP21: null, homozygous diploid, systematic mutation set, lithium chloride (0.1M) PMID:20206679
- IPT1: null, systematic mutation set, lithium chloride (100-150mM), null mutants exhibiting growth above 90% at both 100 and 150 mM LiCl were classified as having low-s PMID:38142127
- ISY1: null, homozygous diploid, systematic mutation set, lithium chloride (0.2M) PMID:20206679
- KGD1: null, homozygous diploid, systematic mutation set, lithium chloride (0.4M) PMID:20206679
- KGD2: null, homozygous diploid, systematic mutation set, lithium chloride (0.4M) PMID:20206679
- KRE28: null, systematic mutation set, lithium chloride (50mM), null mutants inhibited by >50% at 50 mM LiCl were classified as being highly sensitive; screen consi PMID:38142127
- KRE6: null, homozygous diploid, systematic mutation set, lithium chloride (0.4M) PMID:20206679
- LDB7: null, systematic mutation set, lithium chloride (50mM), null mutants with residual growth between 50-90% at 50 mM LiCl were classified as having medium sens PMID:38142127
- LOA1: null, homozygous diploid, systematic mutation set, lithium chloride (0.4M) PMID:20206679
- MCK1: null, homozygous diploid, systematic mutation set, lithium chloride (0.2M) PMID:20206679; null, systematic mutation set, lithium chloride (100-150mM), null mutants exhibiting growth above 90% at both 100 and 150 mM LiCl were classified as having low-s PMID:38142127
- MDM20: null, homozygous diploid, systematic mutation set, lithium chloride (0.1M) PMID:20206679
- MNN10: null, homozygous diploid, systematic mutation set, lithium chloride (0.1M) PMID:20206679; null, systematic mutation set, lithium chloride (50mM), null mutants inhibited by >50% at 50 mM LiCl were classified as being highly sensitive; screen consi PMID:38142127
- MON2: null, homozygous diploid, systematic mutation set, lithium chloride (0.1M) PMID:20206679
- NAM7: null, classical genetics, lithium chloride (25-175mM), null mutant is specifically sensitive to Li+, and not other metals with an EC50 of 140 mM LiCl compa PMID:38142127; null, systematic mutation set, lithium chloride (100-150mM), null mutants exhibiting growth above 90% at both 100 and 150 mM LiCl were classified as having low-s PMID:38142127
- NCL1: null, systematic mutation set, lithium chloride (100-150mM), null mutants exhibiting growth above 90% at both 100 and 150 mM LiCl were classified as having low-s PMID:38142127
- NMD2 (Nmd2p): null, homozygous diploid, systematic mutation set, lithium chloride (0.4M) PMID:20206679; null, classical genetics, lithium chloride (25-175mM), null mutant is specifically sensitive to Li+, and not other metals with an EC50 of 140 mM LiCl compa PMID:38142127; null, systematic mutation set, lithium chloride (100-150mM), null mutants exhibiting growth above 90% at both 100 and 150 mM LiCl were classified as having low-s PMID:38142127
- NOP6: null, systematic mutation set, lithium chloride (50mM), null mutants with residual growth between 50-90% at 50 mM LiCl were classified as having medium sens PMID:38142127
- OCH1: null, systematic mutation set, lithium chloride (50mM), null mutants inhibited by >50% at 50 mM LiCl were classified as being highly sensitive; screen consi PMID:38142127
- OPI8: null, systematic mutation set, lithium chloride (100-150mM), null mutants exhibiting growth above 90% at both 100 and 150 mM LiCl were classified as having low-s PMID:38142127
- OPT2: null, systematic mutation set, lithium chloride (100-150mM), null mutants exhibiting growth above 90% at both 100 and 150 mM LiCl were classified as having low-s PMID:38142127
- PAU7: null, systematic mutation set, lithium chloride (100-150mM), null mutants exhibiting growth above 90% at both 100 and 150 mM LiCl were classified as having low-s PMID:38142127
- PBS2: null, homozygous diploid, systematic mutation set, lithium chloride (0.2M) PMID:20206679; null, systematic mutation set, lithium chloride (100-150mM), null mutants exhibiting growth above 90% at both 100 and 150 mM LiCl were classified as having low-s PMID:38142127
- PEP12: null, systematic mutation set, lithium chloride (100-150mM), null mutants exhibiting growth above 90% at both 100 and 150 mM LiCl were classified as having low-s PMID:38142127
- PEP3: null, homozygous diploid, lithium chloride (0.4M), hypersensitive; almost no growth at 0.4 M LiCl PMID:20206679; null, homozygous diploid, systematic mutation set, lithium chloride (0.1M) PMID:20206679; null, systematic mutation set, lithium chloride (50mM), null mutants inhibited by >50% at 50 mM LiCl were classified as being highly sensitive; screen consi PMID:38142127
- PEP7: null, homozygous diploid, systematic mutation set, lithium chloride (0.4M) PMID:20206679
- PER1: null, homozygous diploid, systematic mutation set, lithium chloride (0.1M) PMID:20206679
- PFK2: null, systematic mutation set, lithium chloride (50mM), null mutants with residual growth between 50-90% at 50 mM LiCl were classified as having medium sens PMID:38142127
- PLC1: null, homozygous diploid, systematic mutation set, lithium chloride (0.1M) PMID:20206679
- POL32: null, systematic mutation set, lithium chloride (50mM), null mutants inhibited by >50% at 50 mM LiCl were classified as being highly sensitive; screen consi PMID:38142127
- PTC1: null, homozygous diploid, systematic mutation set, lithium chloride (0.4M) PMID:20206679; null, systematic mutation set, lithium chloride (50mM), null mutants with residual growth between 50-90% at 50 mM LiCl were classified as having medium sens PMID:38142127
- PUB1: null, systematic mutation set, lithium chloride (50mM), null mutants with residual growth between 50-90% at 50 mM LiCl were classified as having medium sens PMID:38142127
- RAI1: null, systematic mutation set, lithium chloride (50mM), null mutants inhibited by >50% at 50 mM LiCl were classified as being highly sensitive; screen consi PMID:38142127
- RCO1: null, systematic mutation set, lithium chloride (50mM), null mutants with residual growth between 50-90% at 50 mM LiCl were classified as having medium sens PMID:38142127
- REF2: null, systematic mutation set, lithium chloride (50mM), null mutants inhibited by >50% at 50 mM LiCl were classified as being highly sensitive; screen consi PMID:38142127
- RGP1: null, systematic mutation set, lithium chloride (50mM), null mutants with residual growth between 50-90% at 50 mM LiCl were classified as having medium sens PMID:38142127
- RIC1: null, systematic mutation set, lithium chloride (100-150mM), null mutants exhibiting growth above 90% at both 100 and 150 mM LiCl were classified as having low-s PMID:38142127
- RIM101 (alkaline-responsive transcriptional regulator RIM101): null, homozygous diploid, systematic mutation set, lithium chloride (0.2M) PMID:20206679; null, systematic mutation set, lithium chloride (100-150mM), null mutants exhibiting growth above 90% at both 100 and 150 mM LiCl were classified as having low-s PMID:38142127
- RIM20: null, homozygous diploid, systematic mutation set, lithium chloride (0.2M) PMID:20206679
- RIM21: null, homozygous diploid, systematic mutation set, lithium chloride (0.1M) PMID:20206679; null, systematic mutation set, lithium chloride (50mM), null mutants inhibited by >50% at 50 mM LiCl were classified as being highly sensitive; screen consi PMID:38142127
- RIM8: null, homozygous diploid, systematic mutation set, lithium chloride (0.2M) PMID:20206679; null, systematic mutation set, lithium chloride (50mM), null mutants with residual growth between 50-90% at 50 mM LiCl were classified as having medium sens PMID:38142127
- RMD1: null, homozygous diploid, systematic mutation set, lithium chloride (0.2M) PMID:20206679; null, systematic mutation set, lithium chloride (100-150mM), null mutants exhibiting growth above 90% at both 100 and 150 mM LiCl were classified as having low-s PMID:38142127
- RMD8: null, homozygous diploid, systematic mutation set, lithium chloride (0.2M) PMID:20206679
- RML2: null, systematic mutation set, lithium chloride (50mM), null mutants with residual growth between 50-90% at 50 mM LiCl were classified as having medium sens PMID:38142127
- RPL21A: null, homozygous diploid, systematic mutation set, lithium chloride (0.1M) PMID:20206679
- RPL42B: null, systematic mutation set, lithium chloride (50mM), null mutants inhibited by >50% at 50 mM LiCl were classified as being highly sensitive; screen consi PMID:38142127

Phenotype: metal resistance: decreased (lithium(1+))
Parent terms: is a metal resistance: decreased
